excitatory synaptic transmission pathway
Rattus norvegicus, Rat Genome Database Pathway Ontology annotations

Synaptic transmission, or neurotransmission is the pathway of neuron-to-neuron signaling via the chemical synapse and mediated by neurotransmitters. Their effect can be excitatory or inhibitory and many neurotransmitters can exert either effect. The major excitatory neurotransmitter is the amino acid glutamate.

Identifier: PW:0000455
Parent terms: is a neuron-to-neuron signaling pathway via the chemical synapse
Child terms with annotated genes: long term potentiation (77); long term depression (69); glutamate signaling pathway (126)
Evidence codes: IDA direct assay; IMP mutant phenotype; TAS traceable author statement

Genes annotated directly (10):
- Drd2 (dopamine receptor D2): IDA PMID:17314300
- Drd4 (dopamine receptor D4): IDA PMID:17314300
- Grin1 (glutamate ionotropic receptor NMDA type subunit 1): IDA PMID:16477151
- Grin2a (glutamate ionotropic receptor NMDA type subunit 2A): IDA PMID:16477151
- Grin2b (glutamate ionotropic receptor NMDA type subunit 2B): IDA PMID:16477151
- Grin3a (glutamate ionotropic receptor NMDA type subunit 3A): IDA PMID:16477151
- Grin3b (glutamate ionotropic receptor NMDA type subunit 3B): IDA PMID:11823786
- Kcnd1 (potassium voltage-gated channel subfamily D member 1): TAS PMID:16141270
- Kcnd2 (potassium voltage-gated channel subfamily D member 2): IMP PMID:16141270
- Kcnd3 (potassium voltage-gated channel subfamily D member 3): TAS PMID:16141270

Further genes annotated to more specific terms (179):
Adcy1, Adcy2, Adcy3, Adcy4, Adcy5, Adcy6, Adcy7, Adcy8, Adcy9, Agt, Atf4, Braf, Cacna1a, Cacna1c, Cacna1d, Calm1, Calm2, Calm3, Calml3, Calml5, Camk2a, Camk2b, Camk2d, Camk2g, Camk4,
Chp1, Chp1l1, Chp2, Crebbp, Crh, Crhr1, Dlg4, Dlgap1, Egr1, Ep300, Gls, Gls2, Glul, Gna11, Gna12, Gna13, Gnai1, Gnai2, Gnai3, Gnao1, Gnaq, Gnas, Gnaz, Gnb1, Gnb2,
Gnb3, Gnb4, Gnb5, Gng10, Gng11, Gng12, Gng13, Gng2, Gng3, Gng4, Gng5, Gng7, Gng8, Gngt1, Gngt2, Gria1, Gria2, Gria3, Gria4, Grid2, Grik1, Grik2, Grik3, Grik4, Grik5,
Grin2c, Grin2d, Grk2, Grk3, Grm1, Grm2, Grm3, Grm4, Grm5, Grm6, Grm7, Grm8, Gsk3b, Gucy1a1, Gucy1a2, Gucy1b1, Gucy1b2, Homer1, Homer2, Homer3, Hras, Igf1, Igf1r, Itpr1, Itpr2,
Itpr3, Kcnj3, Kras, Lnpep, LOC120102456, Lyn, Map2k1, Map2k2, Mapk1, Mapk3, Nos1, Nras, Pla2g10, Pla2g12a, Pla2g12b, Pla2g1b, Pla2g2a, Pla2g2c, Pla2g2d, Pla2g2f, Pla2g3, Pla2g4a, Pla2g4b, Pla2g4e, Pla2g4f,
Pla2g5, Pla2g6, Plcb1, Plcb2, Plcb3, Plcb4, Pld1, Pld2, Ppp1ca, Ppp1cb, Ppp1cc, Ppp1r12a, Ppp1r1a, Ppp2ca, Ppp2cb, Ppp2r1a, Ppp2r1b, Ppp3ca, Ppp3cb, Ppp3cc, Ppp3r1, Ppp3r2, Prkaca, Prkacb, Prkca,
Prkcb, Prkcg, Prkg1, Prkg2, Prkx, Ptk2, Raf1, Rap1a, Rap1b, Rapgef3, Rps6ka1, Rps6ka2, Rps6ka3, Rps6ka6, Shank1, Shank2, Shank3, Slc17a6, Slc17a7, Slc17a8, Slc1a1, Slc1a2, Slc1a3, Slc1a6, Slc1a7,
Slc38a1, Slc38a2, Slc38a3, Trpc1
